Organism: Mus musculus
Source: CellMarker 2.0
Tissue: Incisor
Condition: normal

Marker genes (2):
- Ank2 (ankyrin 2, brain): experiment (PMID 31481792)
- Igfbpl1 (insulin-like growth factor binding protein-like 1): experiment (PMID 31481792)

Cell type: Pre-ameloblast, Incisor
Cell Ontology: CL:0000059
Papers: A large pool of actively cycling progenitors orchestrates self-renewal and injury repair of an ectodermal appendage. Nature cell biology 2019 (PMID 31481792)
